sec63
Homo sapiens, Harmonizome dataset GeneRIF Biological Term Annotations

SEC63 homolog (S. cerevisiae). The Sec61 complex is the central component of the protein translocation apparatus of the endoplasmic reticulum (ER) membrane. The protein encoded by this gene and SEC62 protein are found to be associated with ribosome-free SEC61 complex. It is speculated that Sec61-Sec62-Sec63 may perform post-translational protein translocation into the ER. The Sec61-Sec62-Sec63 complex might also perform the backward transport of ER proteins that are subject to the ubiquitin-proteasome-dependent degradation pathway. The encoded protein is an integral membrane protein located in the rough ER. [provided by RefSeq, Jul 2008] (NCBI Entrez Gene Database, 11231)

Set type: biological term
Association: gene-biological term associations from literature-supported statements describing functions of genes
Measurement: association by literature curation

Genes (5):
CSNK2A1 NXN PRKCSH SEC62 SEC63
